M3 neuron
Caenorhabditis elegans, Alliance of Genome Resources curated wild-type expression

Neuron class of two pharyngeal motoneurons.

Identifier: WBbt:0003754
Parent terms: is a pharyngeal motor neuron; is a glutamatergic neuron; part of metacorpus
Child terms with annotated genes: M3R (37); M3L (38)

Genes expressed here (5):
- flp-18 (SVPGVLRF-amide 3): (Nematoda Life Stage, in situ reporter) PMID:33378642
- inx-19 (Innexin-19): (Nematoda Life Stage, in situ reporter) PMID:33378642
- flp-13 (SPSAVPLIRF-amide): (Nematoda Life Stage, in situ reporter) PMID:33378642
- gpa-1 (Guanine nucleotide-binding protein alpha-1 subunit): (Nematoda Life Stage, in situ reporter) PMID:33378642
- glr-8 (Ionotropic glutamate receptor L-glutamate and glycine-binding domain-containing protein): (Nematoda Life Stage, in situ reporter) PMID:33378642

Further genes annotated to more specific terms (35):
acc-1 aqp-5 ceh-100 ceh-2 ceh-21 ceh-30 ceh-34 ceh-38 ceh-39 ceh-41 ceh-44 ceh-48 ceh-54 ceh-58 ceh-74 ceh-82 ceh-88 ceh-89 cysl-1 eat-4 egl-36 exc-7 inx-3 lgc-38 lin-41
mnm-2 nlp-3 npr-1 npr-19 pnc-1 rig-6 ser-7 sng-1 unc-47 unc-7
